# Bardet-Biedl syndrome 1

Organism: Caenorhabditis elegans
Source: Alliance of Genome Resources disease annotations
Evidence codes: IEA electronic annotation

A Bardet-Biedl syndrome that has material basis in homozygous mutation in the BBS1 gene on chromosome 11q13.

Associated genes (2):
- bbs-1 (BBSome complex member BBS1): implicated via orthology, IEA based on BBS1 (Hsa), Bbs1 (Mmu)
- arl-6 (ADP-ribosylation factor-like protein 6): implicated via orthology, IEA based on ARL6 (Hsa)

Identifier: DOID:0110123
Synonyms: Bardet-Biedl syndrome type 1; BBS1; BBS1-RELATED CILIOPATHY; BBS1-RELATED CONDITION
Parent terms: is a Bardet-Biedl syndrome
